# Round cell tumor

Organism: Homo sapiens
Source: Enrichr library DisGeNET
Set type: genes associated with a disease
Resource: https://www.disgenet.org

Genes (11):
WT1, CLTA, GUCY2D, ENO2, EWSR1, HYCC1, DUX4, CIC, CD99, PTPRC, CCK
